GO term: Cdc42 protein signal transduction
Species: Bos taurus
Database: Gene Ontology annotations
Description: An intracellular signaling cassette in which a small monomeric GTPase of the Cdc42 subfamily relays a signal.
Identifier: GO:0032488
Parent terms: is a Rho protein signal transduction
Aspect: biological process
Evidence codes: IEA electronic annotation

Genes annotated directly (1):
- WAS (WASP actin nucleation promoting factor): involved in, IEA
